GOBP_REGULATION_OF_RESPONSE_TO_STRESS
Homo sapiens, MSigDB 2026.2.Hs, GO biological process

regulation of response to stress

Exact source: GO:0080134

Members (1458):
A2M, AARS2, ABCA7, ABCC1, ABCD1, ABHD12, ABHD17A, ABHD8, ABL1, ABRAXAS1, ACACB, ACE2, ACKR3, ACOD1, ACTB, ACTG1, ACTL6A, ACTL6B, ACTR2, ACTR8, ADAM8, ADAMTS12, ADAMTS18, ADCY7, ADCY8,
ADCYAP1R1, ADIPOQ, ADORA1, ADRA2A, ADTRP, AGER, AGR2, AGT, AGTR1, AHR, AHSG, AIFM2, AIM2, AJAP1, AJUBA, AKIRIN2, AKNA, AKT1, AKT2, AKT3, ALOX12, ALOX15, ALOX5, ALPK1, AMFR,
ANKRD1, ANKRD17, ANO6, ANXA1, AOAH, AP1G1, AP3B1, APCS, APLF, APLNR, APOA1, APOBEC3F, APOBEC3G, APOE, APOH, APP, APPL1, APPL2, APTX, AQP11, AREL1, ARFGEF1, ARG1, ARG2, ARHGEF2,
ARID1A, ARID1B, ARID2, ARL6IP5, ARMH4, ARNT, ARRB2, ATAD3A, ATAD5, ATF6, ATF6B, ATG12, ATG5, ATM, ATOX1, ATP2B4, ATP7A, ATR, ATRIP, ATXN3, ATXN3L, ATXN7, ATXN7L3, AUNIP, AURKB,
AXIN2, B2M, BABAM1, BABAM2, BAG6, BAK1, BANF1, BARD1, BAX, BBC3, BCAP31, BCL10, BCL2, BCL2L1, BCL2L11, BCL2L12, BCL6, BCL6B, BCL7A, BCL7B, BCL7C, BECN1, BFAR, BIRC2, BIRC3,
BKGD, BMP10, BMP7, BOK, BPIFB1, BRCA1, BRCA2, BRCC3, BRD4, BRD7, BRD8, BST1, BTK, C1QBP, C1QTNF1, C1QTNF3, C2CD4A, C2CD4B, C3, CACTIN, CADM1, CADM4, CALHM2, CALHM6, CAMK2N1,
CAMP, CARD8, CARD9, CASK, CASP1, CASP12, CASP3, CASP4, CASP5, CASP6, CASP8, CASR, CAV1, CBX8, CCAR2, CCDC117, CCDC134, CCDC92, CCL1, CCL15, CCL24, CCL3, CCL5, CCL7, CCN3,
CCN4, CCR1, CCR2, CCR7, CD109, CD14, CD160, CD1D, CD200, CD200R1, CD200R1L, CD226, CD24, CD274, CD300A, CD300C, CD300E, CD300H, CD300LF, CD36, CD4, CD44, CD47, CD69, CD74,
CD81, CD9, CDC37, CDH5, CDK9, CDKN2A, CDKN2D, CEACAM1, CEBPA, CEBPB, CEBPG, CELF1, CEP63, CERS2, CFH, CFI, CFP, CGAS, CHCHD2, CHEK1, CHORDC1, CHUK, CLASP1, CLASP2, CLDN1,
CLDN3, CLDN4, CLEC12A, CLEC12B, CLEC4E, CLEC6A, CLEC7A, CLN3, CLNK, CLOCK, CLPB, CLU, CMA1, CMKLR1, CMKLR2, CNOT7, CNTF, COLEC10, COLEC11, COPS3, COPS5, CORO2B, CPB2, CPT1A, CPTP,
CR1, CREB3, CREB3L1, CREB3L3, CREBBP, CREBRF, CRHBP, CRK, CRTAM, CRY1, CSNK1A1, CSNK2A1, CST7, CTSS, CUL1, CUL4A, CUL4B, CX3CL1, CXCL12, CXCL17, CYBA, CYLD, CYREN, DAB2IP, DAGLA,
DAGLB, DCAF11, DCST1, DDAH1, DDB1, DDIAS, DDIT3, DDR2, DDRGK1, DDT, DDX11, DDX39A, DDX3X, DDX41, DDX5, DDX60, DEFB114, DEK, DHFR, DHFRP1, DHX33, DHX35, DHX58, DHX9, DMAP1,
DMTN, DNAJA1, DNAJA3, DNAJB1, DNAJB6, DNAJB9, DNAJC2, DNAJC7, DNASE1, DNASE1L3, DNMT3A, DPF1, DPF2, DPF3, DRD1, DRD2, DSC2, DSG2, DTX3L, DTX4, DUOX1, DUOX2, DYRK1A, DYRK3, ECSIT,
EDN1, EDNRB, EEF1E1, EFHD1, EGFR, EGLN1, EIF2AK2, EIF2AK3, EIF2AK4, EIF4E2, EIF4G1, ELANE, ELF4, ELMOD2, EMILIN1, EMILIN2, ENO1, ENPP3, ENPP4, ENY2, EP300, EP400, EPC1, EPC2, EPG5,
EPHA4, EPHB2, EPO, EPPK1, ERAP1, ERBIN, ERCC1, ERCC4, ERCC6, ERCC8, EREG, ERN1, ERP29, ERRFI1, ETAA1, ETS1, EXTL3, EYA1, EYA2, EYA3, EYA4, F11, F12, F2, F2R,
F2RL1, F3, F7, FADD, FADS2, FAM120A, FAM168A, FAM3A, FAM76B, FANCB, FAP, FAS, FBH1, FBLN5, FBXL2, FBXO3, FBXO4, FBXW7, FCGR2B, FCN1, FCN2, FCN3, FCRL3, FEM1A, FEM1B,
FERMT1, FERMT2, FFAR2, FFAR3, FFAR4, FGA, FGB, FGF10, FGF2, FGG, FGR, FH, FICD, FIGNL1, FIGNL2, FIRRM, FMN2, FNDC4, FOXA2, FOXC2, FOXM1, FOXO1, FOXP1, FOXP3, FPR2,
FURIN, FUS, FUT7, FXR1, FYN, GATA3, GATA6, GBA1, GBP1, GBP2, GBP3, GBP5, GCH1, GDI1, GFI1, GGT1, GGT2P, GGT3P, GGT7, GHRL, GHSR, GIGYF2, GIT1, GNA14, GNAS,
GP1BA, GPATCH3, GPER1, GPR108, GPR31, GPR4, GPS2, GPSM3, GRAMD4, GRB2, GRM5, GRN, GRP, GRPR, GSDMD, GSK3B, GSTP1, GZMK, H2AX, HAPSTR1, HAVCR2, HBEGF, HCK, HDAC10, HDAC6,
HDGFL2, HELB, HELQ, HERC5, HERC6, HERPUD1, HEXIM1, HIC1, HLA-A, HLA-B, HLA-C, HLA-DRB1, HLA-E, HLA-F, HLA-G, HMGA2, HMGB1, HMGB2, HMOX1, HPSE, HRAS, HRG, HSF1, HSP90AA1, HSP90B1,
HSPA1A, HSPA1B, HSPA5, HSPA8, HSPD1, HTN1, HTN3, HTR2A, HYAL2, HYOU1, IER5, IFI16, IFI35, IFIH1, IFNB1, IFNG, IFNK, IFNLR1, IFT54, IGBP1, IGF1, IGFBP6, IKBKB, IKBKE, IKBKG,
IL10, IL10RA, IL10RB, IL12A, IL12B, IL12RB1, IL13, IL13RA2, IL15, IL16, IL17A, IL17F, IL17RA, IL18, IL18R1, IL1A, IL1B, IL1R1, IL1R2, IL1RAP, IL1RN, IL2, IL20, IL21, IL22,
IL22RA1, IL22RA2, IL23A, IL23R, IL26, IL33, IL33R, IL36R, IL36RN, IL37, IL4, IL6, IL6ST, ILRUN, INAVA, ING2, ING3, ING4, INO80, INO80C, INO80D, INPP5D, INPP5F, INS, INSIG1,
INSIG2, INSL3, IPO5, IRAK1, IRAK2, IRAK3, IRAK4, IRF1, IRF2, IRF3, IRF5, IRF7, IRGM, ISG15, ISL1, ITCH, ITGB1, JAK2, KANK1, KARS1, KAT2A, KAT2B, KAT5, KAT7, KCNK13,
KCNK2, KCNK6, KDM1A, KDM4D, KEAP1, KHDC3L, KIAA0319, KIR2DL4, KIR2DS2, KLF4, KLHDC10, KLHL15, KLK3, KLKB1, KLRB1, KLRC1, KLRC2, KLRC3, KLRC4, KLRC4-KLRK1, KLRD1, KLRK1, KMT5A, KMT5B, KMT5C,
KNG1, KREMEN1, KRT1, LACC1, LAMP1, LAMP2, LATS1, LATS2, LBP, LDLR, LEP, LETM1, LETMD1, LGALS1, LGALS2, LGALS9, LGALS9B, LGALS9C, LGR4, LIG3, LILRA2, LILRA4, LILRA5, LILRB1, LMNA,
LPCAT3, LPL, LRCH4, LRFN5, LRP1, LRP8, LRRC14, LRRC19, LRRK2, LRSAM1, LTF, LY96, LYAR, LYN, LYPLAL1, MACIR, MACROH2A1, MAD2L2, MAGEA3, MAGEF1, MANF, MAP2K1, MAP2K2, MAP2K6, MAP3K20,
MAP3K7, MAP3K8, MAPK1, MAPK13, MAPK14, MAPK3, MAPK7, MAPK8, MAPK8IP2, MAPKAP1, MAPKAPK2, MAPKAPK3, MAPKBP1, MAPT, MARCHF5, MARCHF6-DT, MARCHF7, MARK4, MASP1, MASP2, MATR3, MAVS, MBL2, MBTD1, MBTPS2,
MCTP1, MDK, MDM2, MEAF6, MEF2C, MEFV, METRNL, METTL3, MFHAS1, MGLL, MGMT, MGST2, MICA, MICB, MICU1, MID1, MIF, MIR105-1, MIR126, MIR1298, MIR132, MIR138-1, MIR140, MIR141, MIR142,
MIR144, MIR145, MIR146A, MIR149, MIR15A, MIR15B, MIR16-1, MIR17, MIR181A2, MIR181B1, MIR181C, MIR187, MIR195, MIR199A1, MIR19A, MIR19B1, MIR200B, MIR200C, MIR204, MIR205, MIR206, MIR208A, MIR20A, MIR21, MIR210,
MIR214, MIR22, MIR221, MIR222, MIR223, MIR25, MIR26A1, MIR26B, MIR29A, MIR302E, MIR30C2, MIR31, MIR34A, MIR34B, MIR34C, MIR361, MIR3909, MIR4286, MIR431, MIR451A, MIR4691, MIR488, MIR520B, MIR520E, MIR590,
MIR657, MIR708, MIR766, MIR920, MIR92A1, MIR96, MIRLET7G, MKRN2, MLC1, MLIP, MMP12, MMP14, MMP26, MMP3, MMP8, MMP9, MMRN1, MMRN2, MNDA, MORF4L1, MORF4L2, MRE11, MRGBP, MRNIP, MSR1,
MSX1, MTOR, MUC1, MUL1, MVK, MYC, MYD88, MYLK, MYO1F, MYOZ1, N4BP1, NACC2, NAGK, NAIP, NAPEPLD, NBN, NBR1, NCF1, NCK1, NCK2, NCR1, NCR3, NEAT1, NECTIN2, NECTIN4,
NEK1, NEK7, NFATC1, NFE2L2, NFKB1, NFKBIA, NFKBIL1, NFKBIZ, NFRKB, NINJ1, NKG7, NLRC3, NLRC4, NLRC5, NLRP1, NLRP10, NLRP11, NLRP12, NLRP13, NLRP14, NLRP2, NLRP2B, NLRP3, NLRP4, NLRP5,
NLRP6, NLRP7, NLRP8, NLRP9, NLRX1, NMI, NOD1, NOD2, NOL3, NONO, NOP53, NOS3, NPAS2, NPLOC4, NPY, NPY5R, NR1D1, NR1D2, NR1H2, NR1H3, NR1H4, NR4A3, NR5A2, NT5C2, NTSR1,
NUDT16L1, NUPR1, OAS1, OAS3, OASL, OCLN, OGG1, OGT, OOEP, OPA1, OPN5, OPRM1, OPTN, OR6A2, OSM, OSMR, OTOP1, OTUB1, OTUD4, OTULIN, P2RX7, PAGE4, PAK1, PAK2, PAK3,
PAQR3, PARG, PARK7, PARP1, PARP14, PARP3, PARP9, PARPBP, PBRM1, PCBP2, PCNA, PDCD1, PDCD10, PDCD4, PDE2A, PDGFA, PDGFB, PDGFRA, PDPK1, PELI1, PELI2, PENK, PF4, PGC, PHB1,
PHB2, PHF10, PHLDB2, PIAS4, PIGBOS1, PIK3AP1, PIK3C3, PIK3CB, PIK3R1, PIK3R6, PIKFYVE, PIM1, PINK1, PJA2, PLA2G2A, PLA2G2D, PLA2G3, PLA2G5, PLA2G7, PLA2R1, PLAT, PLAU, PLAUR, PLCG1, PLCG2,
PLD3, PLG, PLK1, PLK2, PLSCR1, PLSCR2, PMAIP1, PML, PNKP, PNPLA8, POLB, POLH, POLQ, POLR3B, POLR3C, POLR3D, POLR3F, POLR3G, POT1, PPARA, PPARG, PPIA, PPM1B, PPP1R10, PPP1R13L,
PPP1R15A, PPP1R15B, PPP2CA, PPP4C, PPP4R2, PPP4R3A, PPP4R3B, PPP4R3C, PPP6C, PPT1, PQBP1, PRDX2, PRKAR1A, PRKAR1B, PRKAR2A, PRKAR2B, PRKCD, PRKCE, PRKCG, PRKD1, PRKDC, PRKG1, PRKN, PRMT1, PRMT2,
PRMT2IP, PRMT5, PRNP, PROC, PSMA1, PSMA6, PSMB4, PSMD10, PSPC1, PTEN, PTGER3, PTGER4, PTGES, PTGIS, PTGS2, PTK2, PTN, PTPN1, PTPN11, PTPN2, PTPN22, PTPN6, PTPRC, PTPRS, PTTG1IP,
PUM1, PUM2, PVR, PYCARD, PYDC2, PYDC5, PYHIN1, QARS1, RAB11FIP2, RAB7B, RACK1, RAD50, RAD51, RAD51AP1, RAD52, RADX, RAET1E, RAET1G, RAG1, RALB, RARRES2, RASGRP1, RASGRP4, RB1, RBM14,
RBM47, RBX1, REG3A, REG3G, RELA, RFTN1, RFWD3, RGMA, RHBDF2, RIF1, RIGI, RIOK3, RIOX1, RIPK1, RIPK2, RNF115, RNF125, RNF126, RNF135, RNF144A, RNF168, RNF169, RNF170, RNF183, RNF185,
RNF216, RNF220, RNF26, RNF31, RNF34, RNF39, RNF8, RNFT1, RNFT2, ROCK2, RORA, RPA2, RPL26, RPS19, RPS3, RPS6KA3, RREB1, RSAD2, RTCA, RTEL1, RTN4, RTN4R, RTN4RL1, RUVBL1, RUVBL2,
S100A12, S100A14, S100A8, S100A9, SAA1, SAMHD1, SARM1, SBNO1, SBNO2, SCARF1, SCIMP, SEC14L1, SELE, SELENOK, SELENON, SELENOS, SEMA4C, SEMA7A, SENP3, SERPINB2, SERPINB4, SERPINB9, SERPINC1, SERPINE1, SERPINE2,
SERPINF2, SERPING1, SESN1, SESN2, SESN3, SETD2, SETD4, SETD6, SETD7, SETMAR, SF3B3, SF3B5, SFN, SFPQ, SFRP2, SGF29, SGTA, SH2B3, SH2D1B, SHARPIN, SHISA5, SHLD1, SHLD2, SHLD3, SHPK,
SIGIRR, SIGLEC10, SIGLEC16, SIGMAR1, SIK2, SIN3A, SIRAL1, SIRPA, SIRT1, SIRT6, SIRT7, SKP1, SKP2, SLAMF6, SLAMF8, SLC12A2, SLC15A2, SLC15A3, SLC15A4, SLC19A1, SLC25A14, SLC25A23, SLC38A2, SLC39A8, SLC46A2,
SLF1, SLF2, SMAD3, SMAD6, SMARCA2, SMARCA4, SMARCB1, SMARCC1, SMARCC2, SMARCD1, SMARCD2, SMARCD3, SMARCE1, SMCHD1, SMIM30, SMOC2, SMPDL3A, SMPDL3B, SMURF1, SMURF2, SMYD2, SNAI1, SNAI2, SNCA, SNX4,
SOCS5, SOD1, SOX4, SPATA2, SPHK1, SPI1, SPIDR, SPINK5, SPIRE1, SPIRE2, SPP1, SPRED1, SPRED2, SPRING1, SPSB3, SQSTM1, SRC, SRSF6, ST3GAL4, STAP1, STAT1, STAT2, STAT3, STING1, STK24,
STK25, STMP1, STOX1, STUB1, SUPT20H, SUPT3H, SUPT7L, SUSD4, SVIP, SYK, SYT11, SYVN1, TAB1, TAC1, TADA1, TADA2B, TADA3, TAF10, TAF12, TAF2, TAF4, TAF5, TAF5L, TAF6, TAF6L,
TAF7, TAF9, TAF9B, TAFA3, TAOK1, TAOK2, TAOK3, TARBP2, TASL, TAX1BP1, TBK1, TBXA2R, TDP1, TEK, TELO2, TERF2, TERF2IP, TEX15, TFIP11, TFPI, TFPT, TGFB1, TGFB2, THBD, THBS1,
THY1, TICAM1, TICAM2, TIFA, TIFAB, TIGAR, TIGIT, TIMELESS, TIPE2, TIRAP, TKFC, TLR1, TLR10, TLR2, TLR3, TLR4, TLR5, TLR6, TLR7, TLR8, TLR9, TMBIM6, TMEM161A, TMEM219, TMEM259,
TMEM33, TMEM97, TMSB4X, TMX1, TNC, TNF, TNFAIP3, TNFAIP6, TNFRSF11A, TNFRSF12A, TNFRSF1A, TNFRSF1B, TNFRSF6B, TNFSF11, TNFSF14, TNFSF18, TNFSF4, TNIP1, TNIP2, TNIP3, TOMM70, TOP2B, TP53BP1, TPT1, TRADD,
TRAF1, TRAF2, TRAF3, TRAF3IP2, TRAF3IP3, TRAF6, TRAFD1, TREM2, TREML4, TREX1, TRIAP1, TRIL, TRIM10, TRIM11, TRIM15, TRIM21, TRIM22, TRIM25, TRIM28, TRIM3, TRIM31, TRIM32, TRIM41, TRIM44, TRIM45,
TRIM5, TRIM56, TRIM6, TRIM62, TRIM65, TRIM69, TRPC3, TRPV4, TRRAP, TSLP, TSPAN6, TSPAN8, TTBK1, TTC1, TTI1, TTI2, TTLL12, TWIST1, TXK, TXNDC12, TYRO3, TYROBP, UACA, UBAC2, UBE2K,
UBE2N, UBE2V1, UBE2V2, UBQLN1, UBQLN2, UBQLN4, UBXN1, UBXN2A, UCHL3, UCN, UFD1, UFL1, UIMC1, UNC93B1, USF1, USP1, USP13, USP14, USP15, USP17L2, USP18, USP19, USP22, USP25, USP27X,
USP29, USP38, USP50, USP51, VAMP7, VAMP8, VEGFB, VIL1, VPS35, VPS72, VSIG4, VTN, WAS, WDFY1, WDR48, WDR76, WFS1, WHR1, WNT4, WNT5A, WRAP53, XBP1, XCL1, XIAP, XRCC1,
XRCC5, XRCC6, YBX3, YEATS4, YES1, YJU2, YTHDF2, YTHDF3, YWHAE, YWHAZ, YY1, ZBP1, ZBTB7B, ZC3H12A, ZC3HAV1, ZCCHC3, ZCWPW1, ZDHHC1, ZDHHC11, ZDHHC12, ZDHHC18, ZDHHC3, ZDHHC4, ZDHHC5, ZDHHC9,
ZMPSTE24, ZNF365, ZNF385A, ZNFX1, ZNHIT1, ZNRF1, ZNRF4, ZP3
